GO term: cysteamine dioxygenase activity
Species: Bos taurus
Database: Gene Ontology annotations
Description: Catalysis of the reaction: cysteamine + O2 = H+ + hypotaurine.
Identifier: GO:0047800
Parent terms: is a oxidoreductase activity, acting on single donors with incorporation of molecular oxygen, incorporation of two atoms of oxygen
Aspect: molecular function
Evidence codes: IEA electronic annotation

Genes annotated directly (1):
- ADO (2-aminoethanethiol dioxygenase): enables, IEA
